Organism: Drosophila melanogaster
Source: Alliance of Genome Resources disease annotations
Evidence codes: IEA electronic annotation

Associated genes (1):
- Mnn1 (Menin 1): implicated, CEA (P{UAS-Mnn1.C}unspecified) PMID:16930585; CEA (Mnn1<Δ46>|P{5'wHy}Mnn1<Δ79>) PMID:16930585; CEA (P{5'wHy}Mnn1<Δ79>) PMID:16930585; 3 more | implicated via orthology, IEA based on MEN1 (Hsa), Men1 (Mmu), Men1 (Rno), men1 (Dre)

Disease: multiple endocrine neoplasia type 1
A multiple endocrine neoplasia that has material basis in a mutation in the MEN1 tumor suppressor gene and is characterized by over active endocrine glands frequently involving tumors of the parathyroid glands, the pituitary gland, and the pancreas.
Identifier: DOID:10017
Synonyms: MEA 1; MEA I; MEN 1; MEN1; MEN1-RELATED CONDITION; MEN I
Parent terms: is a autosomal dominant disease; is a multiple endocrine neoplasia
